microRNA set: viral transcription
Species: Homo sapiens
Database: miEAA, miRPathDB GO Biological process mature

microRNAs (38):
hsa-let-7a-5p, hsa-let-7b-5p, hsa-let-7c-5p, hsa-miR-100-5p, hsa-miR-1180-3p, hsa-miR-125a-5p, hsa-miR-125b-5p, hsa-miR-1260b, hsa-miR-1296-5p, hsa-miR-149-5p, hsa-miR-15b-5p, hsa-miR-16-5p, hsa-miR-17-3p, hsa-miR-182-5p, hsa-miR-186-5p, hsa-miR-18a-3p, hsa-miR-193b-3p, hsa-miR-218-5p, hsa-miR-22-3p, hsa-miR-25-3p, hsa-miR-26a-5p, hsa-miR-31-5p, hsa-miR-324-3p, hsa-miR-324-5p, hsa-miR-331-3p,
hsa-miR-34a-5p, hsa-miR-423-3p, hsa-miR-4477a, hsa-miR-484, hsa-miR-505-3p, hsa-miR-505-5p, hsa-miR-615-3p, hsa-miR-652-3p, hsa-miR-744-5p, hsa-miR-766-3p, hsa-miR-877-5p, hsa-miR-92a-3p, hsa-miR-99a-5p
